FOXN4+ cell, Lung
Homo sapiens, CellMarker 2.0

Cell Ontology: CL:0000066
Papers: A single-cell atlas of the airway epithelium reveals the CFTR-rich pulmonary ionocyte. Nature 2018 (PMID 30069046)
Tissue: Lung
Condition: normal

Marker genes (81):
- LAYN (layilin): single-cell sequencing (PMID 30069046)
- TYMS (thymidylate synthetase): single-cell sequencing (PMID 30069046)
- TCF19 (transcription factor 19): single-cell sequencing (PMID 30069046)
- DGCR6 (DiGeorge syndrome critical region gene 6): single-cell sequencing (PMID 30069046)
- SNRPG (small nuclear ribonucleoprotein polypeptide G): single-cell sequencing (PMID 30069046)
- ARL4C (ARF like GTPase 4C): single-cell sequencing (PMID 30069046)
- ENO1 (enolase 1): single-cell sequencing (PMID 30069046)
- PCSK6 (proprotein convertase subtilisin/kexin type 6): single-cell sequencing (PMID 30069046)
- CDT1 (chromatin licensing and DNA replication factor 1): single-cell sequencing (PMID 30069046)
- FOXN4 (forkhead box N4): single-cell sequencing (PMID 30069046)
- BTG3 (BTG anti-proliferation factor 3): single-cell sequencing (PMID 30069046)
- ACTL6A (actin like 6A): single-cell sequencing (PMID 30069046)
- PSMC3 (proteasome 26S subunit, ATPase 3): single-cell sequencing (PMID 30069046)
- NOP16 (NOP16 nucleolar protein): single-cell sequencing (PMID 30069046)
- DHFR (dihydrofolate reductase): single-cell sequencing (PMID 30069046)
- YWHAH (tyrosine 3-monooxygenase/tryptophan 5-monooxygenase activation protein eta): single-cell sequencing (PMID 30069046)
- TMEM106C (transmembrane protein 106C): single-cell sequencing (PMID 30069046)
- RANBP1 (RAN binding protein 1): single-cell sequencing (PMID 30069046)
- BAMBI (BMP and activin membrane bound inhibitor): single-cell sequencing (PMID 30069046)
- PAQR4 (progestin and adipoQ receptor family member 4): single-cell sequencing (PMID 30069046)
- NEK2 (NIMA related kinase 2): single-cell sequencing (PMID 30069046)
- CARHSP1 (calcium regulated heat stable protein 1): single-cell sequencing (PMID 30069046)
- HYLS1 (HYLS1 centriolar and ciliogenesis associated): single-cell sequencing (PMID 30069046)
- LCK (LCK proto-oncogene, Src family tyrosine kinase): single-cell sequencing (PMID 30069046)
- ISYNA1 (inositol-3-phosphate synthase 1): single-cell sequencing (PMID 30069046)
- UBE2T (ubiquitin conjugating enzyme E2 T): single-cell sequencing (PMID 30069046)
- HACD3 (3-hydroxyacyl-CoA dehydratase 3): reported as PTPLAD1; single-cell sequencing (PMID 30069046)
- MYCL (MYCL proto-oncogene, bHLH transcription factor): single-cell sequencing (PMID 30069046)
- CCNO (cyclin O): single-cell sequencing (PMID 30069046)
- GADD45B (growth arrest and DNA damage inducible beta): single-cell sequencing (PMID 30069046)
- DBF4 (DBF4-CDC7 kinase regulatory subunit): single-cell sequencing (PMID 30069046)
- PTGES3 (prostaglandin E synthase 3): single-cell sequencing (PMID 30069046)
- E2F8 (E2F transcription factor 8): single-cell sequencing (PMID 30069046)
- DPY19L1 (dpy-19 like C-mannosyltransferase 1): single-cell sequencing (PMID 30069046)
- INSIG1 (insulin induced gene 1): single-cell sequencing (PMID 30069046)
- MATCAP2 (microtubule associated tyrosine carboxypeptidase 2): single-cell sequencing (PMID 30069046)
- CDK1 (cyclin dependent kinase 1): single-cell sequencing (PMID 30069046)
- SLFN11 (schlafen family member 11): single-cell sequencing (PMID 30069046)
- TAF11 (TATA-box binding protein associated factor 11): single-cell sequencing (PMID 30069046)
- PRPS2 (phosphoribosyl pyrophosphate synthetase 2): single-cell sequencing (PMID 30069046)
- LYZ (lysozyme): single-cell sequencing (PMID 30069046)
- PSIP1 (PC4 and SRSF1 interacting protein 1): single-cell sequencing (PMID 30069046)
- STIL (STIL centriolar assembly protein): single-cell sequencing (PMID 30069046)
- GGH (gamma-glutamyl hydrolase): single-cell sequencing (PMID 30069046)
- ALDOA (aldolase, fructose-bisphosphate A): single-cell sequencing (PMID 30069046)
- USP13 (ubiquitin specific peptidase 13): single-cell sequencing (PMID 30069046)
- EIF2S2 (eukaryotic translation initiation factor 2 subunit beta): single-cell sequencing (PMID 30069046)
- RTTN (rotatin): single-cell sequencing (PMID 30069046)
- PPM1G (protein phosphatase, Mg2+/Mn2+ dependent 1G): single-cell sequencing (PMID 30069046)
- FOXJ1 (forkhead box J1): single-cell sequencing (PMID 30069046)
- PTMA (prothymosin alpha): single-cell sequencing (PMID 30069046)
- HELLS (helicase, lymphoid specific): single-cell sequencing (PMID 30069046)
- CENPM (centromere protein M): single-cell sequencing (PMID 30069046)
- NSD2 (nuclear receptor binding SET domain protein 2): reported as WHSC1; single-cell sequencing (PMID 30069046)
- RB1 (RB transcriptional corepressor 1): single-cell sequencing (PMID 30069046)
- CDKN2A (cyclin dependent kinase inhibitor 2A): single-cell sequencing (PMID 30069046)
- LRRC26 (leucine rich repeat containing 26): single-cell sequencing (PMID 30069046)
- BMAL2 (basic helix-loop-helix ARNT like 2): single-cell sequencing (PMID 30069046)
- CDK2AP2 (cyclin dependent kinase 2 associated protein 2): single-cell sequencing (PMID 30069046)
- MAZ (MYC associated zinc finger protein): single-cell sequencing (PMID 30069046)
- PIGW (phosphatidylinositol glycan anchor biosynthesis class W): single-cell sequencing (PMID 30069046)
- CDC20B (cell division cycle 20B): single-cell sequencing (PMID 30069046)
- TM7SF3 (transmembrane 7 superfamily member 3): single-cell sequencing (PMID 30069046)
- TACC1 (transforming acidic coiled-coil containing protein 1): single-cell sequencing (PMID 30069046)
- AMD1 (adenosylmethionine decarboxylase 1): single-cell sequencing (PMID 30069046)
- ACTN1 (actinin alpha 1): single-cell sequencing (PMID 30069046)
- IFT70A (intraflagellar transport 70A): single-cell sequencing (PMID 30069046)
- MCIDAS (multiciliate differentiation and DNA synthesis associated cell cycle protein): single-cell sequencing (PMID 30069046)
- POGLUT3 (protein O-glucosyltransferase 3): reported as KDELC2; single-cell sequencing (PMID 30069046)
- PLK4 (polo like kinase 4): single-cell sequencing (PMID 30069046)
- CHCHD2 (coiled-coil-helix-coiled-coil-helix domain containing 2): single-cell sequencing (PMID 30069046)
- CHORDC1 (cysteine and histidine rich domain containing 1): single-cell sequencing (PMID 30069046)
- POLR2L (RNA polymerase II, I and III subunit L): single-cell sequencing (PMID 30069046)
- RCC2 (regulator of chromosome condensation 2): single-cell sequencing (PMID 30069046)
- CASP3 (caspase 3): single-cell sequencing (PMID 30069046)
- SKIC8 (SKI8 subunit of superkiller complex): single-cell sequencing (PMID 30069046)
- GSKIP (GSK3B interacting protein): single-cell sequencing (PMID 30069046)
- NETO2 (neuropilin and tolloid like 2): single-cell sequencing (PMID 30069046)
- E2F7 (E2F transcription factor 7): single-cell sequencing (PMID 30069046)
- ADAM15 (ADAM metallopeptidase domain 15): single-cell sequencing (PMID 30069046)
- OAT (ornithine aminotransferase): single-cell sequencing (PMID 30069046)
